Gene list: hsa-miR-3545-5p
Species: Homo sapiens
Database: Harmonizome dataset TargetScan Predicted Nonconserved microRNA Targets
Link: http://www.targetscan.org/cgi-bin/targetscan/vert_70/targetscan.cgi?mirg=hsa-miR-3545-5p
Set type: microRNA
Association: target gene-microRNA associations predicted using nonconserved miRNA seed sequences
Measurement: association by computational motif search

Genes (215):
TYW5, CHCHD3, CTSV, TECRL, UQCRQ, C3orf62, ZNF223, ASB5, ARL10, KLRC2, DYNC1I1, STAG3L4, HLA-F, JAM3, SLC44A3, NIFK, ADHFE1, UTP23, LMBRD2, HLA-DPB1, RGS20, FAM234B, CFAP263, PDZRN3, GRIP1,
SCARB2, BKGD, BORCS7, ATG13, PFKFB4, TTYH1, UBE2G2, LILRB4, RAB3IP, CHRNA1, ANO5, ASF1A, PREPL, VSIG1, CCDC102B, PLEK, N4BP2L1, RNF103, MIR646HG, ARK2N, MRPS12, SPIB, POLH, GLYATL1, THAP12,
PEX13, RAP1GDS1, ARHGAP33, TIPARP, TCAF2, RRM2, GDF3, INHBC, FBLIM1, CCDC77, BCL2, RASAL2, CYP3A4, TPCN2, AOPEP, DCDC2B, PCDH7, RECK, PDX1, MAGEE1, NPC1L1, DPYD, RNF24, DCTN6, PTPN11,
SRD5A1, EEF1A1, KLB, NBEAL1, SAMD4B, KCNH5, ATP23, ABHD17B, LETM2, UTRN, RBM14, GARS1, CCL14, ARHGAP31, WDR76, AGL, CD44, SPTSSA, PRKAA2, PLN, ANKRD44, DUSP16, SLC7A1, WDR11, SYT16,
HDGFL3, NEMP2, UBLCP1, CRHR1, CBLN4, CAVIN4, TMPRSS11B, COL4A1, NDST3, ARL15, AMER3, TBCA, SRP19, KATNIP, STAU2, CTU1, COL6A6, NDRG3, KCTD18, SAMD3, GPN3, PRKAR2A, SNW1, USP22, PABIR1,
MS4A2, ERMAP, MAPKAPK2, ZNF136, NEK5, ME2, PRKACB, SELENBP1, RAP2A, IL1A, CENPA, SLC25A2, IL7R, ZNF585A, MRO, CHD8, TBC1D5, TAX1BP1, TM9SF3, ADPRHL1, HPS1, RNASE11, TLL1, GTF3C2, CDHR1,
MAGOHB, AIRE, MOB1A, CCBE1, TET2, B3GAT1, ARL1, POLM, NIPSNAP1, BBS10, SLC9A9, CLPTM1, PPP1R17, CASP14, XRRA1, KCTD12, KIAA1210, AQP9, SRRM1, DEPDC1B, LNX2, MYO7A, RSBN1, KITLG, GOSR2,
ZNF800, ZNF317, MACIR, NRP1, ITGB1, LHCGR, ABRAXAS2, TOX3, CPLX4, ATP6V0E1, WLS, NID1, METTL23, BMERB1, VEZF1, GUCY1A1, CES3, CYB561D1, CIDEB, RBMXL1, SCLT1, TP53TG3C, KIAA0408, CHP1, TP53TG3B,
DDX21, TPD52L1, SLC14A2, WFDC6, VMA21, RAP2B, STEAP4, UQCR10, PRR5L, KCMF1, PKHD1, MS4A1, FGF1, MPEG1, MTSS1
